TECRL
Homo sapiens, miEAA, miRTarBase mature

microRNAs (18):
hsa-miR-190a-3p hsa-miR-223-5p hsa-miR-297 hsa-miR-329-3p hsa-miR-362-3p hsa-miR-3941 hsa-miR-448 hsa-miR-4643 hsa-miR-466 hsa-miR-4789-3p hsa-miR-4789-5p hsa-miR-5010-3p hsa-miR-5011-5p hsa-miR-511-3p hsa-miR-567 hsa-miR-586 hsa-miR-603 hsa-miR-8485
